# poly(A)+ mRNA export from nucleus

Organism: Sus scrofa
Source: Gene Ontology annotations
Aspect: biological process
Evidence codes: IBA biological aspect of ancestor; IEA electronic annotation

The directed movement of poly(A)+ mRNA out of the nucleus into the cytoplasm.

Genes annotated directly (3):
- MCM3AP (minichromosome maintenance complex component 3 associated protein): involved in, IEA
- PABPN1 (poly(A) binding protein nuclear 1): involved in, IEA
- GLE1 (GLE1 RNA export mediator): involved in, IEA; IBA

Genes annotated directly: involved in, IBA; IEA (4):
PCID2, POLDIP3, THOC2, ENY2

Genes annotated directly: involved in, IBA (16):
A0A5G2QIU1 NXT1 LOC100524144 NUP133 F1RYG7 SARNP NUP160 ZC3H11A A0A8W4F892 ZC3H11D NUP93 NXT2 F1RYG3 DDX25 DDX19B NXF1

Identifier: GO:0016973
Synonyms: poly(A) mRNA export from nucleus; poly(A)+ mRNA export from cell nucleus; poly(A)+ mRNA export out of nucleus; poly(A)+ mRNA transport from nucleus to cytoplasm; poly(A)+ mRNA-nucleus export
Parent terms: is a mRNA export from nucleus
